intracellular organelle
Homo sapiens, miEAA, miRPathDB GO Cellular component mature

microRNAs (258):
hsa-miR-7-2-3p, hsa-miR-19b-3p, hsa-miR-3606-3p, hsa-miR-324-3p, hsa-miR-509-3-5p, hsa-miR-185-5p, hsa-miR-133a-3p, hsa-miR-31-5p, hsa-miR-561-3p, hsa-miR-642a-3p, hsa-miR-766-3p, hsa-miR-548av-3p, hsa-miR-6878-5p, hsa-miR-9-5p, hsa-let-7c-3p, hsa-miR-1-3p, hsa-miR-27a-3p, hsa-miR-4418, hsa-miR-30c-5p, hsa-miR-6870-5p, hsa-miR-30d-5p, hsa-miR-184, hsa-miR-494-3p, hsa-miR-4720-3p, hsa-miR-130a-3p,
hsa-miR-10b-5p, hsa-miR-577, hsa-miR-149-5p, hsa-miR-6826-5p, hsa-miR-4760-5p, hsa-miR-452-5p, hsa-miR-203a-5p, hsa-miR-454-3p, hsa-miR-664a-3p, hsa-miR-941, hsa-miR-5196-5p, hsa-miR-548bb-3p, hsa-miR-192-5p, hsa-miR-181d-5p, hsa-miR-98-5p, hsa-miR-2054, hsa-let-7a-5p, hsa-miR-196a-5p, hsa-miR-195-5p, hsa-miR-7-1-3p, hsa-miR-548ac, hsa-miR-30b-5p, hsa-miR-1257, hsa-miR-548az-5p, hsa-miR-18b-5p,
hsa-miR-222-3p, hsa-miR-139-5p, hsa-miR-1296-5p, hsa-miR-503-5p, hsa-miR-4723-5p, hsa-miR-628-3p, hsa-miR-6745, hsa-miR-4295, hsa-miR-1226-3p, hsa-miR-155-5p, hsa-miR-423-5p, hsa-miR-30e-5p, hsa-miR-4468, hsa-miR-8061, hsa-miR-29c-3p, hsa-miR-27b-3p, hsa-miR-7154-3p, hsa-miR-4666a-3p, hsa-miR-107, hsa-miR-892c-3p, hsa-miR-103a-3p, hsa-miR-20a-5p, hsa-miR-218-5p, hsa-miR-5692a, hsa-miR-125a-5p,
hsa-miR-4671-5p, hsa-miR-513a-3p, hsa-miR-93-5p, hsa-miR-548z, hsa-miR-649, hsa-miR-223-3p, hsa-miR-8085, hsa-miR-219a-2-3p, hsa-miR-6850-3p, hsa-miR-216a-5p, hsa-miR-3153, hsa-miR-29b-3p, hsa-miR-940, hsa-miR-4747-5p, hsa-miR-935, hsa-miR-6859-3p, hsa-miR-361-5p, hsa-miR-3611, hsa-miR-6077, hsa-miR-6838-5p, hsa-miR-23c, hsa-miR-148a-3p, hsa-miR-6780b-5p, hsa-miR-106a-5p, hsa-miR-152-3p,
hsa-let-7b-5p, hsa-miR-17-3p, hsa-miR-125b-5p, hsa-miR-5681a, hsa-miR-548n, hsa-miR-99a-5p, hsa-miR-665, hsa-miR-4271, hsa-miR-342-3p, hsa-miR-24-3p, hsa-miR-519b-3p, hsa-miR-96-3p, hsa-miR-22-3p, hsa-miR-6792-5p, hsa-miR-4261, hsa-miR-758-5p, hsa-miR-648, hsa-miR-3666, hsa-miR-584-5p, hsa-miR-519a-3p, hsa-miR-215-5p, hsa-miR-325, hsa-miR-34a-5p, hsa-miR-340-5p, hsa-miR-651-3p,
hsa-miR-25-3p, hsa-miR-509-5p, hsa-miR-4697-3p, hsa-miR-633, hsa-miR-92b-3p, hsa-miR-6731-5p, hsa-miR-301a-3p, hsa-miR-4262, hsa-miR-130a-5p, hsa-miR-138-5p, hsa-miR-877-5p, hsa-miR-548h-3p, hsa-miR-455-3p, hsa-miR-548l, hsa-miR-4725-3p, hsa-miR-101-3p, hsa-miR-7111-5p, hsa-miR-181b-5p, hsa-miR-151a-5p, hsa-miR-15a-5p, hsa-miR-6757-5p, hsa-miR-296-3p, hsa-miR-218-2-3p, hsa-miR-652-3p, hsa-miR-1301-3p,
hsa-miR-15b-5p, hsa-miR-301b-3p, hsa-miR-6134, hsa-miR-513a-5p, hsa-miR-3942-5p, hsa-miR-2110, hsa-miR-205-5p, hsa-miR-4653-3p, hsa-miR-1184, hsa-miR-4676-3p, hsa-miR-26a-5p, hsa-miR-548d-3p, hsa-miR-744-5p, hsa-miR-32-5p, hsa-miR-18a-5p, hsa-miR-548e-5p, hsa-miR-425-5p, hsa-miR-7854-3p, hsa-miR-770-5p, hsa-miR-183-3p, hsa-miR-548c-3p, hsa-miR-548t-5p, hsa-miR-488-5p, hsa-miR-484, hsa-let-7e-5p,
hsa-miR-124-3p, hsa-miR-20b-5p, hsa-miR-424-5p, hsa-miR-6822-5p, hsa-miR-92a-1-5p, hsa-miR-1260b, hsa-miR-2681-5p, hsa-miR-605-3p, hsa-miR-200b-3p, hsa-miR-21-5p, hsa-miR-429, hsa-miR-33a-3p, hsa-miR-197-3p, hsa-miR-95-5p, hsa-miR-181c-5p, hsa-miR-6766-5p, hsa-miR-29a-3p, hsa-miR-519c-3p, hsa-miR-23b-3p, hsa-miR-214-3p, hsa-miR-6733-5p, hsa-miR-4481, hsa-miR-23a-3p, hsa-miR-128-3p, hsa-miR-423-3p,
hsa-miR-221-3p, hsa-miR-519d-3p, hsa-miR-193b-3p, hsa-miR-1229-3p, hsa-miR-3978, hsa-miR-510-5p, hsa-miR-10a-5p, hsa-miR-130b-3p, hsa-miR-1180-3p, hsa-miR-4668-5p, hsa-miR-520d-5p, hsa-miR-219b-3p, hsa-let-7c-5p, hsa-miR-4278, hsa-miR-320e, hsa-miR-1914-3p, hsa-miR-5195-5p, hsa-miR-6756-5p, hsa-miR-513c-3p, hsa-miR-206, hsa-miR-6739-5p, hsa-miR-30a-5p, hsa-miR-324-5p, hsa-miR-17-5p, hsa-miR-505-5p,
hsa-miR-203a-3p, hsa-miR-766-5p, hsa-miR-186-5p, hsa-miR-615-3p, hsa-miR-18a-3p, hsa-miR-19a-3p, hsa-miR-548s, hsa-miR-153-5p, hsa-miR-590-3p, hsa-miR-642b-3p, hsa-miR-497-5p, hsa-miR-4745-5p, hsa-miR-877-3p, hsa-miR-142-3p, hsa-miR-378a-3p, hsa-miR-106b-5p, hsa-miR-200c-3p, hsa-miR-412-3p, hsa-miR-200a-3p, hsa-miR-183-5p, hsa-miR-524-5p, hsa-miR-760, hsa-miR-539-5p, hsa-miR-145-5p, hsa-miR-331-3p,
hsa-miR-99b-3p, hsa-miR-4703-5p, hsa-miR-3148, hsa-miR-100-5p, hsa-miR-376a-5p, hsa-miR-212-3p, hsa-miR-3662, hsa-miR-328-3p
